# removal of superoxide radicals

Organism: Schizosaccharomyces pombe
Source: Gene Ontology annotations
Aspect: biological process
Evidence codes: IBA biological aspect of ancestor; IEA electronic annotation; IMP mutant phenotype; NAS non-traceable author statement

Any process, acting at the cellular level, involved in removing superoxide radicals (O2-) from a cell or organism, e.g. by conversion to dioxygen (O2) and hydrogen peroxide (H2O2).

Genes annotated directly (7):
- grx2 (glutaredoxin Grx2): involved in, IMP PMID:15358115
- gst3 (glutathione S-transferase Gst3): involved in, NAS
- sod1 (superoxide dismutase Sod1): involved in, IBA
- sod2 (manganese superoxide dismutase): involved in, IMP PMID:11350071; IMP PMID:21295010
- SPOM_SPBC16A3.14 (mitochondrial ribosomal protein subunit S26): involved in, IEA
- SPOM_SPBC3H7.04 (mitochondrial 37S ribosomal protein mS42): involved in, IEA
- trr1 (thioredoxin reductase Trr1): involved in, IEA

Identifier: GO:0019430
Synonyms: cellular detoxification of superoxide radicals; removal of O2-; removal of oxygen free radicals
Parent terms: is a superoxide metabolic process; is a cellular oxidant detoxification; part of cellular response to superoxide
